# nucleoplasm (part 2 of 2)

Organism: Homo sapiens
Source: Gene Ontology annotations
Aspect: cellular component
Evidence codes: HDA high-throughput direct assay; IBA biological aspect of ancestor; IDA direct assay; IEA electronic annotation; IMP mutant phenotype; ISS sequence or structural similarity; NAS non-traceable author statement; TAS traceable author statement

That part of the nuclear content other than the chromosomes or the nucleolus.

Genes annotated directly: located in, IDA, continued:
ERCC6L2, ERG, ERGIC1, ESPL1, ETAA1, ETV5, ETV7, EWSR1, EXO5, EZHIP, FADD, FAF1, FAHD1, FAM107B, FAM114A1, FAM131B, FAM133B, FAM193B, FAM217B, FAM222B, FAM47E, FANK1, FARSB, FBXO11, FBXO28,
FBXO32, FBXO45, FBXO7, FCHO1, FEM1A, FEM1B, FEM1C, FERMT2, FEZF1, FGF1, FGF2, FLI1, FLYWCH1, FMN1, FNBP4, FOSL1, FOSL2, FOXA3, FOXC1, FOXC2, FOXF2, FOXN2, FOXP2, FOXP4, FOXR2,
FRK, FSBP, FSTL3, FUBP1, FYRD1, GABPB2, GCAT, GCC2, GCH1, GCHFR, GCNA, GET3, GFI1B, GID8, GLIS1, GLO1, GLRX2, GLYR1, GMEB1, GMEB2, GMIP, GON4L, GON7, GPATCH3, GPER1,
GPN1, GPRASP3, GRHL2, GRHL3, GRWD1, GSC, GSDMA, GSDMD, GSS, GSTCD, GTF2I, GTF2IRD1, GTF2IRD2, GTF2IRD2B, GUCY1A1, H1-1, H1-10, H1-2, H1-5, H2AC20, H2AC21, H2AZ1, HASPIN, HBZ, HDAC11,
HDGFL2, HDGFL3, HECTD1, HELB, HIF1AN, HIRIP3, HIVEP1, HIVEP2, HLF, HMBOX1, HMGB3, HMGCS1, HMGN1, HMGN2, HMGN3, HMGN5, HNF1B, HNRNPA1L3, HNRNPUL2, HOMEZ, HORMAD2, HOXA10, HOXA11, HOXA13, HOXA3,
HOXA6, HOXA7, HOXA9, HOXB1, HOXB13, HOXB3, HOXB5, HOXB6, HOXB7, HOXB8, HOXB9, HOXC10, HOXC11, HOXC5, HOXC6, HOXC9, HOXD1, HOXD11, HOXD3, HOXD9, HPSE, HR, HRAS, HSF2, HSF2BP,
HSFY1, HSPB2, HSPB9, HSPH1, HTR2B, HTT, HUWE1, HYPK, IER2, IFI35, IFT38, IGHMBP2, IKZF4, IKZF5, IL15, ILF2, INAVA, INKA2, INPP4A, IPO11, IPO5, IPO7, IPO9, IQSEC1, IRAK1,
IRF2BP1, IRF2BP2, IRF8, ISX, ITCH, ITGB1BP1, ITPA, ITSN1, JAZF1, JPH1, JPT1, KATNBL1, KAZN, KCTD10, KCTD13, KEAP1, KHDC4, KIAA1143, KIF18B, KIF2A, KLF1, KLF11, KLF15, KLF16, KLF3,
KLF5, KLF6, KLF7, KLF8, KLHDC2, KLHDC3, KLHL7, KLHL8, KLK6, KLLN, L3MBTL3, LACTB2, LAGE3, LANCL2, LCOR, LDB2, LDOC1, LGALS13, LGALS14, LGALS3, LIMD1, LIMD2, LIMK2, LIN28B, LITAF,
LOXL2, LRIF1, LRRC32, LRRC42, LRWD1, LSG1, LYAR, LYRM1, LYSMD1, LYST, MAB21L2, MACROH2A1, MACROH2A2, MAD1L1, MAD2L1BP, MAGEA10, MAGEA11, MAGEC2, MAGED2, MAK, MAMLD1, MAP1S, MAP3K2, MAPKAP1, MAPKBP1,
MASP1, MAZ, MBTD1, MCC, MCIDAS, MCMBP, MCTP2, MDFIC, MEF2D, MEIS1, MESP1, METTL1, METTL16, METTL17, MFAP3L, MICAL2, MICAL3, MINDY3, MIOS, MKI67, MKNK1, MLLT10, MMACHC, MMS19, MMS22L,
MNT, MOB1B, MOB2, MPLKIP, MRFAP1, MRI1, MSC, MSRA, MSRB1, MSX1, MXI1, MYCBP2, MYCL, MYNN, MYO18B, MYO5C, MYPN, MYT1, MZF1, NAA11, NAA38, NAA40, NAALADL2, NACC1, NAF1,
NAIF1, NANS, NAP1L4, NARF, NAV2, NCAPD2, NCAPH, NCKIPSD, NDC80, NECAB1, NEDD4, NEDD9, NEK1, NEK2, NEK6, NEK7, NEU3, NEUROD4, NEXMIF, NF1, NF2, NFAT5, NFKBIE, NFKBIL1, NFS1,
NFX1, NGRN, NHLRC1, NIBAN2, NKX3-1, NLRP1, NME7, NMRAL1, NMRK2, NOC3L, NOL3, NOL4, NOL4L, NONO, NOSIP, NOVA1, NPAS3, NRCAM, NRG2, NRL, NSA2, NSMF, NSUN5, NTAQ1, NTMT1,
NUB1, NUCKS1, NUDCD1, NUDT15, NUDT18, NUDT22, NUF2, NUFIP1, NUP37, NUP42, NUP43, NUP62, NUP85, NUPR1, NXF3, NXT2, OAZ3, ODAM, OLFM2, OLFM4, ONECUT1, ONECUT2, ONECUT3, OR13C9, ORAI2,
OSGEP, OTX2, OVCA2, PABIR1, PAK2, PAK5, PAK6, PALM, PARP11, PARP3, PARP4, PARP9, PARPBP, PAX2, PAX6, PAX9, PAXX, PBOV1, PBX2, PBXIP1, PCGF1, PCID2, PCIF1, PCNP, PDCD6,
PDCL3, PDX1, PDXK, PELI1, PER1, PER2, PFDN2, PFKFB2, PFKFB3, PGAM2, PGAP6, PGBD5, PGBDF, PGLS, PHACTR3, PHF11, PHF12, PHF23, PHF7, PHOX2A, PHOX2B, PHYHIP, PIK3C2A, PIK3CB, PIMREG,
PIN4, PINX1, PIP5K1A, PIP5K1C, PIWIL4, PKN2, PKNOX2, PKP2, PKP3, PLAA, PLAG1, PLCB3, PLEKHA1, PLEKHA7, PLEKHA8, PLEKHG1, PLPPR1, PLSCR1, PLSCR2, PM20D2, PMF1, PNMA8A, PNRC2, POGK, POGLUT2,
POGZ, POM121, POR, POU2AF3, POU2F3, POU3F3, POU4F3, POU5F1B, PPM1H, PPP1R14A, PPP1R26, PPP2CB, PPP2R3C, PRAC1, PRC1, PRDM15, PRDM16, PRDM2, PRDM4, PRIMPOL, PRKD2, PRKRA, PRKX, PRMT2, PROX1,
PRR7, PRRC2A, PRRX1, PSMC3IP, PSME3IP1, PSME4, PSMG1, PTHLH, PTMA, PTOV1, PTPA, PTTG1IP, PUM1, PURB, PUS1, PWWP3A, PYCARD, PYDC2, QKI, QRICH1, QSOX2, R3HDM2, RAB34, RAB3IP, RAC1,
RACGAP1, RACK1, RAD54L, RAE1, RAI1, RAI14, RALBP1, RALY, RALYL, RAMAC, RANBP2, RANBP3, RANBP9, RAPGEF5, RASSF2, RBBP9, RBFOX1, RBFOX3, RBIS, RBM18, RBM24, RBM3, RBM38, RBM45, RBPMS,
RCOR3, RDH14, RECQL, RECQL4, REPIN1, REXO1, REXO4, RFWD3, RFX1, RFX3, RFX5, RFXANK, RGCC, RGS10, RGS12, RGS6, RHOXF1, RIMOC1, RIT2, RITA1, RLIM, RMP64, RNASEH2A, RNF14, RNF187,
RNF208, RNF220, RNF38, RNF7, RP9, RPAIN, RPL27, RRM2, RRM2B, RSL24D1, RTF2, RTP4, RUNX1T1, S100A11, S100A4, S100B, S100P, SAFB2, SAGE1, SAMSN1, SAP30BP, SAPCD2, SCAF11, SCAF4, SCAF8,
SCAPER, SCEL, SCRIB, SCRN2, SDCBP, SEC13, SEC14L2, SECISBP2, SENP6, SENP7, SERGEF, SERPINB10, SERTAD2, SERTAD4, SESN1, SETD5, SETSIP, SFMBT1, SFMBT2, SFR1, SGK2, SGO2, SGPP1, SGTA, SH3BGRL2,
SH3BP5, SH3D19, SH3RF3, SHC3, SHFL, SHLD2, SHOX, SIAH1, SIAH2, SIM2, SIMC1, SIRT2, SIX1, SIX2, SIX5, SKAP2, SKIC3, SLC34A2, SLC4A1AP, SLF2, SLFN11, SLTM, SMARCA1, SMARCAD1, SMARCAL1,
SMC1B, SMCHD1, SMG1, SMOX, SMTN, SNF8, SOCS1, SOD1, SOX11, SOX12, SOX30, SOX5, SOX8, SP110, SP2, SP4, SP6, SPAG7, SPAST, SPATA13, SPATA4, SPC24, SPECC1, SPEN, SPHK2,
SPMIP6, SPRED1, SPTY2D1, SRA1, SRCAP, SREK1, SSBP2, ST7, STAC3, STAG3, STAMBP, STAU2, STH, STK17B, STK39, STK4, STK40, STOX1, STRADA, STRADB, STUB1, SUB1, SUFU, SUMO4, SUPT3H,
SUPT7L, SV2C, SYAP1, SYCE2, SYCP2L, SYNE1, SYVN1, TACC2, TADA1, TAF6L, TAOK2, TARBP2, TASL, TATDN1, TBK1, TBL1Y, TBPL1, TBX18, TBXT, TCEA2, TCEAL1, TCEAL7, TCF20, TCF21, TCF4,
TCFL5, TCL1A, TDP1, TDP2, TDRD3, TENT5C, TESC, TESK2, TET1, TFAP4, TFCP2, TFDP3, TFE3, TFEC, THAP4, THAP5, THAP7, THAP8, THYN1, TIAM1, TIAM2, TIMM50, TIMMDC1, TJP3, TKT,
TLK1, TLX3, TM7SF3, TMA16, TMEM201, TMEM250, TMEM94, TMEM98, TNFAIP8, TNIK, TNIP1, TNIP2, TNPO1, TNPO3, TNRC18, TONSL, TOX2, TOX3, TPRG1, TRA2A, TRAF4, TRAPPC12, TRIM11, TRIM24, TRIM26,
TRIM41, TRIM65, TRIM8, TRIP4, TSHZ3, TSN, TSNAX, TSPAN2, TSPAN5, TSPYL1, TTLL12, TULP3, TXK, TXNL4B, TXNRD1, TXNRD3, UACA, UBA6, UBASH3A, UBD, UBE2O, UBE2QL1, UBE2V1, UBE2Z, UBL4A,
UBLCP1, UBN2, UBP1, UBQLN1, UBQLN4, UBR4, UBR5, UBXN7, UCHL1, UHRF1, UPF1, UPF3A, UPP1, UPRT, URI1, UROD, USB1, USP11, USP15, USP4, VEZF1, VEZT, VGLL1, VPS37A, VPS37C,
VRK3, VWA5A, VWCE, WASHC4, WBP2, WDR13, WDR26, WDR27, WDR55, WDR5B, WEE2, WIZ, WWOX, XAF1, XIRP1, XPO4, XPO6, XRRA1, YOD1, ZBED4, ZBED6, ZBED8, ZBTB10, ZBTB11, ZBTB18,
ZBTB21, ZBTB38, ZBTB4, ZBTB48, ZBTB7B, ZBTB8B, ZC3H12D, ZCCHC9, ZGPAT, ZHX1, ZHX2, ZHX3, ZIC1, ZMAT3, ZMYM2, ZMYM3, ZMYM6, ZMYND11, ZNF148, ZNF207, ZNF212, ZNF219, ZNF22, ZNF232, ZNF239,
ZNF24, ZNF281, ZNF300, ZNF322, ZNF335, ZNF34, ZNF346, ZNF354A, ZNF354C, ZNF366, ZNF367, ZNF383, ZNF394, ZNF395, ZNF410, ZNF423, ZNF425, ZNF438, ZNF444, ZNF462, ZNF480, ZNF488, ZNF500, ZNF512B, ZNF521,
ZNF540, ZNF554, ZNF560, ZNF593, ZNF609, ZNF622, ZNF629, ZNF639, ZNF655, ZNF671, ZNF672, ZNF771, ZNF789, ZNF85, ZRANB1, ZRANB2, ZRANB3, ZUP1, ZWINT

Genes annotated directly: located in, IDA; TAS (912):
A1CF, ABL1, ACTL6A, ACTR8, ADAR, ADARB1, ADRM1, AEBP2, AFF4, AHR, AKT1, AKT2, AKT3, ANAPC11, ANAPC2, ANKRD1, ANP32A, ARID2, ARID3A, ARID4A, ARNT, ARNT2, ASF1A, ASH2L, ASXL2,
ATF1, ATF2, ATF3, ATF4, ATF5, ATF6B, ATF7IP, ATM, ATR, ATRIP, ATXN7, AURKB, BABAM1, BANF1, BANP, BAP1, BARD1, BATF, BAZ1B, BCL9L, BDP1, BLM, BMAL1, BRCA1, BRCA2,
BRCC3, BRD2, BRD4, BRD7, BRD8, BRD9, BRIP1, BRPF1, BRWD1, BUD13, BUD31, BYSL, C1D, C9orf78, CABIN1, CACTIN, CAMK4, CAND1, CARM1, CASP6, CBX2, CBX3, CBX4, CBX5, CBX6,
CBX8, CCAR1, CCAR2, CCDC12, CCND1, CCND2, CCND3, CCNE1, CCNG1, CCNH, CCNK, CCNT1, CDC14A, CDC27, CDC34, CDC40, CDC45, CDC5L, CDC7, CDC73, CDCA5, CDK1, CDK12, CDK19, CDK2AP1,
CDK4, CDK5, CDK5R1, CDK6, CDKN1B, CDT1, CEBPA, CEBPB, CENPA, CENPC, CENPH, CENPI, CENPO, CENPP, CENPQ, CENPT, CENPU, CETN2, CHD1L, CHEK1, CHTF18, CIITA, CITED1, CITED2, CLOCK,
CLP1, CLSPN, COMMD1, COPRS, COPS3, COPS5, COPS6, COPS7A, COPS7B, COPS8, CPSF4, CPSF7, CRABP2, CREB1, CREBBP, CREBRF, CSNK2A1, CSNK2B, CSTF1, CSTF2, CSTF3, CTBP1, CTC1, CTDP1, CTNNBL1,
CTR9, CUL2, CUL3, CUL4B, CWC27, CXXC1, CXXC5, DBF4, DCAF11, DCAF17, DCAF6, DCAF7, DCAF8, DCLRE1A, DCLRE1C, DDB1, DDB2, DDX1, DDX11, DDX20, DDX23, DDX41, DDX5, DEK, DFFB,
DGCR8, DHX38, DHX8, DMAP1, DNAJB1, DNAJB6, DNAJC7, DNAJC8, DNMT1, DNMT3A, DNMT3B, DNTTIP1, DOT1L, DPF2, DPF3, DPY30, DR1, DROSHA, DTL, DUSP3, DUSP4, DUT, DYRK1A, DYRK2, E2F1,
E2F3, E2F4, E2F5, E2F6, E2F7, E2F8, EED, EFTUD2, EGLN2, EGR1, EHMT1, EHMT2, EID3, EIF4A3, ELAC2, ELF1, ELF2, ELF3, ELK1, ELL, ELL2, ELL3, EP300, EPAS1, ERCC1,
ERCC2, ERCC3, ERCC4, ERCC5, ERF, ESCO2, ESR2, ESRRA, ESRRB, ETS1, ETS2, EXO1, EXOSC2, EXOSC3, EXOSC8, EYA1, EYA3, EZH1, EZH2, FAAP20, FAAP24, FAM32A, FAM50A, FAN1, FANCA,
FANCC, FANCD2, FANCE, FANCF, FANCM, FBXL17, FBXO5, FIP1L1, FIRRM, FOSB, FOXA1, FOXA2, FOXJ2, FOXK1, FOXK2, FOXL2, FOXM1, FOXO1, FOXO3, FOXP1, FOXP3, FZR1, GABPA, GABPB1, GINS3,
GLI1, GLI2, GMNN, GPKOW, GPS1, GPS2, GRHL1, GSK3B, GTF2A2, GTF2B, GTF2E1, GTF2E2, GTF2F1, GTF2F2, GTF2H1, GTF2H3, GTF3A, GTF3C1, GTF3C2, GTF3C3, GTF3C4, GTF3C5, GTF3C6, H1-0, H2AX,
H4C1, HCFC1, HCFC2, HDAC2, HDAC3, HDAC4, HDGF, HES1, HIF1A, HIF3A, HINT1, HIPK1, HIPK2, HIRA, HMG20B, HMGA1, HMGA2, HMGB1, HMGB2, HNF4A, HNF4G, HNRNPA0, HNRNPA3, HNRNPC, HNRNPUL1,
HOXB2, HOXC8, HSPB8, HTATSF1, HUS1, ICE1, ICE2, ID1, ID3, ID4, IKZF1, IKZF3, IL33, ILF3, INCENP, ING2, ING3, INO80, INO80B, INO80C, INO80E, INTS11, INTS12, INTS13, INTS3,
INTS5, INTS6, INTS9, IP6K1, IP6K2, IPMK, IRF2, IRF4, IRF7, IWS1, JAK2, JARID2, JUN, JUNB, JUND, KANSL1, KANSL2, KANSL3, KAT2B, KAT5, KAT8, KDM1A, KDM1B, KDM3A, KDM3B,
KHDRBS1, KHSRP, KIF23, KIN, KLF9, KMT2A, KMT2C, KMT5A, KMT5B, KMT5C, KNL1, KRR1, LEO1, LIG1, LIG3, LIG4, LIN37, LSM10, LSM11, LSM2, LTV1, MAD2L2, MAF1, MAFF, MAFK,
MAGOH, MAP2K6, MAPK1, MAPK10, MAPK3, MAPK7, MAPK8, MAPKAPK2, MAPKAPK3, MAPKAPK5, MASTL, MAX, MBD1, MBD2, MBD3, MBD5, MBD6, MBIP, MCM10, MCM2, MCM4, MCM5, MCM6, MCM8, MDC1,
MED1, MED10, MED13, MED15, MED19, MED25, MED27, MED28, MED29, MED4, MED6, MEF2A, MEN1, METTL14, METTL22, METTL3, MFAP1, MLH1, MLLT1, MLLT3, MLX, MNAT1, MORC2, MORF4L2, MPHOSPH8,
MRGBP, MRTFA, MSH2, MSH6, MTF1, MTF2, MUTYH, MYF5, MYF6, MYOD1, MYOG, NABP1, NABP2, NANOS3, NBN, NCAPD3, NCAPG2, NCAPH2, NCOA2, NCOA3, NCOA6, NCOR2, NEDD8, NEIL1, NEIL2,
NEIL3, NEK11, NELFA, NELFB, NELFCD, NELFE, NFATC1, NFATC2, NFATC3, NFE2L2, NFKB1, NFKB2, NFRKB, NFYA, NFYB, NFYC, NHEJ1, NIPBL, NKAP, NKX2-5, NMNAT1, NOL6, NOP14, NPLOC4, NR0B2,
NR2C1, NR2C2, NR2C2AP, NR3C2, NR4A1, NR5A1, NRF1, NRIP1, NSD2, NSD3, NSMCE1, NSMCE2, NSMCE4A, NSRP1, NUAK1, NUP50, NXT1, OGFOD1, OGT, ORC1, ORC2, ORC3, ORC4, ORC5, ORC6,
PABPN1, PAF1, PAPOLA, PAPOLG, PARG, PARK7, PARP1, PAX3, PAX5, PBRM1, PBX1, PCF11, PCNA, PDS5A, PDS5B, PHC1, PHC2, PHC3, PHF1, PHF10, PHF21A, PHF5A, PIF1, PIM1, PIN1,
PIP4K2B, PITX2, PLRG1, PMS2, PNKP, POLA2, POLD1, POLD2, POLD3, POLE, POLE2, POLE4, POLK, POLL, POLM, POLN, POLR1C, POLR1E, POLR1F, POLR1G, POLR2B, POLR2C, POLR2D, POLR2E, POLR2F,
POLR2G, POLR2I, POLR2L, POLR3A, POLR3C, POLR3D, POLR3E, POLR3G, POP5, POT1, POU2F2, POU3F1, POU3F2, PPARGC1A, PPARGC1B, PPIL2, PPIL4, PPM1D, PPME1, PPP1R10, PPP1R13B, PPP1R8, PPP2R3B, PPP4C, PPP4R2,
PPP6R3, PPRC1, PQBP1, PRDM1, PRDM14, PRIM2, PRKAA2, PRKCB, PRKDC, PRMT5, PRMT6, PRMT7, PRPF3, PRPF31, PRPF38A, PRPF8, PSMA1, PSMA4, PSMA6, PSMB1, PSMB2, PSMB4, PSMB5, PSMB6, PSMB7,
PSMC1, PSMC4, PSMD14, PSMD3, PTEN, PTK6, PTPN11, PTPN14, PTPN2, PTPN23, PTPN6, PUF60, PWWP2A, PYGO2, RAD17, RAD18, RAD21, RAD50, RAD51C, RAD9A, RARA, RARB, RARG, RBBP5, RBBP7,
RBBP8, RBFOX2, RBL2, RBM14, RBM17, RBM22, RBM5, RBMX, RBPJ, RBX1, RCC1, RCHY1, RCOR1, RELB, REST, RFC1, RFC2, RFC3, RFC4, RIF1, RIOX2, RMI1, RNF111, RNF113A, RNF168,
RNF2, RNF20, RNF34, RNF4, RNF40, RNF8, RNPC3, RPA1, RPA2, RPA4, RPP25, RPS19, RRP36, RRP8, RSF1, RTCB, RTEL1, RTRAF, RUNX1, RUNX2, RUNX3, RXRA, RXRB, SAFB, SALL4,
SAMHD1, SAP18, SAP30, SAP30L, SATB1, SATB2, SCAI, SCMH1, SENP1, SETD1B, SETD6, SETDB1, SETDB2, SF3A1, SF3A2, SF3B3, SF3B5, SF3B6, SGF29, SGO1, SIN3A, SKI, SKIC8, SKIL, SKP2,
SLBP, SLU7, SLX1A, SLX4, SMARCA4, SMARCC1, SMARCC2, SMARCD1, SMARCD2, SMARCD3, SMARCE1, SMC1A, SMC2, SMC3, SMC6, SMNDC1, SNAI1, SNAI2, SNAPC1, SNAPC2, SNAPC3, SNAPC5, SNIP1, SNRNP200, SNRNP25,
SNRPA, SNRPA1, SNRPB, SNRPC, SNRPD3, SNW1, SOX10, SOX13, SOX2, SOX3, SOX4, SOX6, SOX9, SP100, SP3, SPI1, SPRTN, SREBF1, SREBF2, SRF, SRSF3, SRSF5, SRSF7, SRSF8, SRSF9,
SS18L1, SSRP1, STAG1, STAG2, STAT1, STAT3, STAT4, STAT5A, STAT6, STEEP1, STK11, STN1, SUMO1, SUMO2, SUMO3, SUPT16H, SUPT5H, SUZ12, TADA3, TAF10, TAF11, TAF13, TAF15, TAF1C, TAF3,
TAF4, TAF4B, TAF5, TAF6, TAF8, TAF9, TAL1, TBP, TBX3, TCERG1, TCF12, TCF3, TCF7, TCF7L1, TEAD1, TEAD2, TEAD4, TEN1, TET2, TFAP2A, TFAP2C, TFDP2, TFPT, TGIF1, TGIF2,
THOC3, THOC5, THOC6, TIA1, TIAL1, TICRR, TIMELESS, TLE1, TLE3, TLE4, TOPBP1, TOPORS, TP73, TPX2, TRA2B, TRIB3, TRMT6, TRRAP, TSEN2, TSEN34, TSLIG2, TSLIG3B, TTC5, TWIST2, TXN,
TXNL4A, U2AF2, U2SURP, UBE2E1, UBE2M, UBE2N, UBE2V2, UCHL5, UHMK1, UHRF2, UIMC1, UPF3B, USF1, USF2, USP1, USP10, USP21, USP24, USP26, USP3, USP39, USP45, USP48, USP7, UVSSA,
VCP, VHL, VRK1, WAC, WAPL, WBP11, WBP4, WDR3, WDR33, WDR5, WDR77, WWTR1, XAB2, XIAP, XPA, XPO5, XRCC1, XRCC3, XRCC4, XRCC5, XRCC6, XRN2, YAF2, YAP1, YY1,
ZBED1, ZC3H12A, ZC3HC1, ZEB1, ZEB2, ZFHX3, ZFPM2, ZIC3, ZMAT5, ZMYND8, ZNF143, ZNF687

Genes annotated directly: is active in, IBA | located in, IDA (85):
DTX1, MBNL2, ZBTB14, MACROD2, NICN1, HNRNPH3, AIM2, HEMGN, PSME3, MBNL1, NASP, HOXD4, MINDY1, DTX2, DTX3L, PPP4R3B, ZBTB6, CCDC106, TARDBP, SETBP1, INIP, TRIM22, TRIM45, ANKRD11, ZNF318,
MBNL3, PRR13, MYCT1, ARGLU1, RNH1, PATZ1, CHAMP1, HNRNPDL, ANKLE1, SH3RF2, HNRNPAB, ZBTB20, HOXC4, ANKRD12, SUGP2, PPP4R3A, NUFIP2, ZBTB12, CMIP, MNDA, MINDY2, EFCAB6, EMSY, TASOR2, OAS1,
HOXB4, PPM1G, SPDYA, LRMDA, HIC2, ZBTB25, CHCHD1, SAAL1, SPIN1, HEXIM2, NCOA5, ZNF134, EID2, OAS3, CEP162, THAP11, IBTK, RNASEH2B, OGFOD2, TRMT10A, TRIM68, RBM48, HEXIM1, IRF2BPL, PCBD1,
GRAP2, MLLT11, BUB3, EID1, ZMIZ2, RBM12, ZNF641, MACROD1, AKIP1, PROB1

Genes annotated directly: located in, TAS; IEA (88):
ACD, ALKBH5, ANKRD28, BCL11B, BCL7A, BCL7B, BCL7C, BRMS1, CAMKK1, CAMKK2, CHTOP, DNAJC2, EAF1, EAF2, EGR3, ELOA, ELOA2, FBL, GATA4, GATA5, HELZ2, HEY1, HEY2, HEYL, IMP4,
KAT6A, KDM4C, KDM5A, KDM5D, KDM6B, KDM7A, LAS1L, LEF1, LMNB1, MED16, MED21, MED26, MED7, MED9, MYO1C, NCOR1, NOC4L, NOP56, NOTCH4, NPAS4, NR1D1, NR1H3, NR2E1, NXF2, PHF2,
PHF20L1, POLR1H, POLR2H, POLR2K, POLR3F, PPARA, PPARD, PRDM9, PRPF19, PSMB8, RAG1, RAG2, RBM26, RBM27, RBMX2, RING1, RIOX1, RPA3, RTF1, SALL1, SNAPC4, SUDS3, SUV39H1, TAB2, TADA2A,
TBL1XR1, TERF1, TERF2IP, TEX10, THOC1, THRA, THRB, TOP3A, TRIM33, TTF1, U2AF1L4, UBA7, ZCRB1

Genes annotated directly: located in, ISS; IEA (5):
- NAPEPLD (N-acyl phosphatidylethanolamine phospholipase D)
- RNF112 (ring finger protein 112)
- C19orf84 (chromosome 19 open reading frame 84)
- RBM19 (RNA binding motif protein 19)
- BNIP3 (BCL2 interacting protein 3)

Genes annotated directly: is active in, IBA | located in, IDA; TAS (41):
ALKBH3 ARID1A ARID1B ASH1L BCL6 CENPN CENPW ESRP1 ESRP2 FAAP100 FAM124B FANCI HNRNPD IL37 ITGB3BP MAML1 MAML2 MGMT MTA1 MTA2 MTA3 PALB2 PCBP1 PCBP2 PIAS2
PIAS3 PIR PPHLN1 PWWP2B RAD23A RAD23B RNPS1 SMUG1 SNRNP48 SPIDR TAF1D TASOR ZBTB33 ZBTB35 ZC3H4 ZC3H8

Genes annotated directly: located in, IDA; IEA (87):
- AHCTF1 (AT-hook containing transcription factor 1)
- ATAD2B (ATPase family AAA domain containing 2B)
- BNC1 (basonuclin zinc finger protein 1)
- BRMS1L (BRMS1 like transcriptional repressor)
- CBFA2T3 (CBFA2/RUNX1 partner transcriptional co-repressor 3)
- CCNL1 (cyclin L1)
- CCNL2 (cyclin L2)
- CIRBP (cold inducible RNA binding protein)
- DMTF1 (cyclin D binding myb like transcription factor 1)
- E4F1 (E4F transcription factor 1)
- GATAD1 (GATA zinc finger domain containing 1)
- GTF2A1L (general transcription factor IIA subunit 1 like)
- GZF1 (GDNF inducible zinc finger protein 1)
- H2AC1 (H2A clustered histone 1)
- H2AC11 (H2A clustered histone 11)
- H2AC12 (H2A clustered histone 12)
- H2AC14 (H2A clustered histone 14)
- H2AC18 (H2A clustered histone 18)
- H2AC25 (H2A clustered histone 25)
- H2AC4 (H2A clustered histone 4)
- H2AC7 (H2A clustered histone 7)
- H3-5 (H3.5 histone)
- H3-7 (H3.7 histone (putative))
- H3Y1 (H3.Y histone 1)
- H3Y2 (H3.Y histone 2)
- KMT2E (lysine methyltransferase 2E (inactive))
- LARP7 (La ribonucleoprotein 7, transcriptional regulator)
- MCM3AP (minichromosome maintenance complex component 3 associated protein)
- MIDEAS (mitotic deacetylase associated SANT domain protein)
- MORC3 (MORC family CW-type zinc finger 3)
- MYBL1 (MYB proto-oncogene like 1)
- NANOGP8 (Nanog homeobox retrogene P8)
- NFIA (nuclear factor I A)
- NFIB (nuclear factor I B)
- NFIC (nuclear factor I C)
- NFIX (nuclear factor I X)
- NKTR (natural killer cell triggering receptor)
- NPAP1 (nuclear pore associated protein 1)
- PCGF3 (polycomb group ring finger 3)
- PCGF5 (polycomb group ring finger 5)
- PDIK1L (PDLIM1 interacting kinase 1 like)
- PPP1CC (protein phosphatase 1 catalytic subunit gamma)
- PRDM10 (PR/SET domain 10)
- PRDM5 (PR/SET domain 5)
- PRDM8 (PR/SET domain 8)
- PSPC1 (paraspeckle component 1)
- PYM1 (PYM1 exon junction complex associated factor)
- RBAK (RB associated KRAB zinc finger)
- RERE (arginine-glutamic acid dipeptide repeats)
- RRAGC (Ras related GTP binding C)
- RRAGD (Ras related GTP binding D)
- RRP1B (ribosomal RNA processing 1B)
- SDCBP2 (syndecan binding protein 2)
- SMAD6 (SMAD family member 6)
- SPATA24 (spermatogenesis associated 24)
- STK35 (serine/threonine kinase 35)
- TENT4A (terminal nucleotidyltransferase 4A)
- THAP1 (THAP domain containing 1)
- TLK2 (tousled like kinase 2)
- TRERF1 (transcriptional regulating factor 1)
- TRPS1 (transcriptional repressor GATA binding 1)
- ZFP91 (ZFP91 zinc finger protein, atypical E3 ubiquitin ligase)
- ZKSCAN3 (zinc finger with KRAB and SCAN domains 3)
- ZKSCAN4 (zinc finger with KRAB and SCAN domains 4)
- ZNF112 (zinc finger protein 112)
- ZNF12 (zinc finger protein 12)
- ZNF16 (zinc finger protein 16)
- ZNF184 (zinc finger protein 184)
- ZNF224 (zinc finger protein 224)
- ZNF256 (zinc finger protein 256)
- ZNF260 (zinc finger protein 260)
- ZNF317 (zinc finger protein 317)
- ZNF432 (zinc finger protein 432)
- ZNF436 (zinc finger protein 436)
- ZNF470 (zinc finger protein 470)
- ZNF471 (zinc finger protein 471)
- ZNF517 (zinc finger protein 517)
- ZNF559 (zinc finger protein 559)
- ZNF577 (zinc finger protein 577)
- ZNF589 (zinc finger protein 589)
- ZNF594 (zinc finger protein 594)
- ZNF606 (zinc finger protein 606)
- ZNF653 (zinc finger protein 653)
- ZNF674 (zinc finger protein 674)
- ZNF692 (zinc finger protein 692)
- ZNF778 (zinc finger protein 778)
- ZSCAN26 (zinc finger and SCAN domain containing 26)

Genes annotated directly: located in, IDA; TAS; IEA (107):
UBA1, NR1I3, ZNF473, HNRNPK, NR1D2, CPSF1, RPRD1A, XPC, SMAD3, KDM5B, NOP58, ATAD2, NR1H2, CHD3, PHF20, GATA6, H3C1, CHD7, ZNF830, KDM4A, MYSM1, NR1H4, H2AC6, TCEA1, ACIN1,
SMAD9, RYBP, RPRD1B, FOS, ZZZ3, KHDRBS3, SNRNP70, GATA3, NOTCH2, NANOG, BOP1, CHD5, SMAD5, TERF2, CHD9, DAXX, MTREX, PRMT1, CHEK2, FEN1, BMS1, CHD8, GATAD2A, KDM2A, RUVBL2,
NR1I2, PPP1CA, GATA2, PPID, HLTF, MYBL2, NUDT16, PHAX, UBN1, SMAD7, H3C13, PCGF2, GCFC2, VDR, AQR, NSD1, NR3C1, EP400, EXOSC10, SMAD4, RUVBL1, GTF2A1, HNRNPA2B1, PPARG, ZNF45,
PRPF6, GATA1, SENP3, H3-4, TRIM28, PPP2R5C, KDM4B, PPP2R5D, ZNF350, H3-3A, EXOSC4, SET, PHF8, SMAD2, MYB, PELP1, NOTCH3, WDR18, SMAD1, DIMT1, MSL1, KDM5C, SRSF2, BCL11A, SF1,
GATAD2B, HAT1, KDM2B, PPP1CB, NXF1, U2AF1, ZNF74

Genes annotated directly: is active in, IBA (34):
BCL6B, DTX3, DTX4, EID2B, GRAP, GRB2, GRSF1, HOXA4, NOLC1, NPM2, NPM3, OAS2, OASL, PPP4R3C, PSME1, RBM12B, SLA, SPIN2A, SPIN2B, SPIN3, SPIN4, TRIM56, TRMT10B, TRMT10C, ZBTB2,
ZBTB26, ZBTB32, ZBTB34, ZBTB37, ZBTB39, ZBTB45, ZBTB49, ZC3H6, ZNF572

Genes annotated directly: is active in, IEA | located in, IDA; TAS (6):
CDK7 UBA2 MLXIPL UBE2I SAE1 RNMT

Genes annotated directly: is active in, IBA | located in, IDA; TAS; IEA (8):
- RPS6KA5 (ribosomal protein S6 kinase A5)
- PIAS4 (protein inhibitor of activated STAT 4)
- RPS6KA2 (ribosomal protein S6 kinase A2)
- HNRNPF (heterogeneous nuclear ribonucleoprotein F)
- RPS6KA3 (ribosomal protein S6 kinase A3)
- LIN9 (lin-9 DREAM MuvB core complex component)
- HNRNPH1 (heterogeneous nuclear ribonucleoprotein H1)
- RPS6KA1 (ribosomal protein S6 kinase A1)

Genes annotated directly: is active in, IBA | located in, IDA; IEA (8):
- MIER1 (MIER1 transcriptional regulator)
- MIER3 (MIER family member 3)
- MORC4 (MORC family CW-type zinc finger 4)
- PRR14 (proline rich 14)
- PYHIN1 (pyrin and HIN domain family member 1)
- RPS6KA4 (ribosomal protein S6 kinase A4)
- RPS6KA6 (ribosomal protein S6 kinase A6)
- RPS6KB1 (ribosomal protein S6 kinase B1)

Genes annotated directly: is active in, IBA | located in, TAS (8):
- MAML3 (mastermind like transcriptional coactivator 3)
- PLAGL1 (PLAG1 like zinc finger 1)
- PSME2 (proteasome activator subunit 2)
- RPS6KB2 (ribosomal protein S6 kinase B2)
- SRSF11 (serine and arginine rich splicing factor 11)
- SUGP1 (SURP and G-patch domain containing 1)
- YTHDC1 (YTH N6-methyladenosine RNA binding protein C1)
- ZBTB17 (zinc finger and BTB domain containing 17)

Complexes and other annotated entities (14):
- HBO1-5.2 histone acetyltransferase complex: located in, IDA PMID:16387653
- HBO1-5.3 histone acetyltransferase complex: located in, IDA PMID:16387653
- Importin complex, KPNA7 variant: located in, NAS PMID:20818336
- HBO1-4.1 histone acetyltransferase complex: located in, IDA PMID:16387653
- HBO1-4.3 histone acetyltransferase complex: located in, IDA PMID:16387653
- Importin complex, KPNA2 variant: located in, NAS PMID:7627554
- Importin complex, KPNA3 variant: located in, NAS PMID:20818336
- Importin complex, KPNA6 variant: located in, NAS PMID:20818336
- Importin complex, Snurportin variant: located in, IDA PMID:9670026
- HBO1-5.1 histone acetyltransferase complex: located in, IDA PMID:16387653
- Importin complex, KPNA4 variant: located in, NAS PMID:20818336
- Importin complex, KPNA1 variant: located in, NAS PMID:7892216
- HBO1-4.2 histone acetyltransferase complex: located in, IDA PMID:16387653
- Importin complex, KPNA5 variant: located in, NAS PMID:20818336

Further genes annotated to more specific terms (224):
ABITRAM, ANGEL2, EIF4ENIF1, PATL1, RDM1, DGKZ, FBXL3, TAF11L10, UBOX5, ITPKC, RGS14, MTDH, BACC1, CELF3, BNIP3L, MBD3L3, BHLHE40, KIF22, CDK11B, TAF11L5, AKAP17A, PRKN, CLIC3, TAF11L3, SMG7,
BCLAF3, SNURFL, CRAMP1, ZNF174, NSL1, TAF11L13, NAA15, ANP32E, IQCH, SBF1, GTF2H2C, ZNF621, SNHG21, HEMK2, DGKQ, TTF2, CACNB4, LPXN, ACTR6, TRIM37, MEOX2, BECN1, EP400P1, TAF11L11, LIMK1,
DYDC2, IL16, ATXN2L, SP140, PKP1, SUMO1P1, WDFY3, POLR2J3, PLXDC2, PPP1R16B, TOLLIP, ZNF541, SNURF, ATMIN, DNMT3L, PSKH1, SPTBN4, KLHL20, EIF4A1, HBP1, HDLBP, ZC3H14, MESD, RREB1, TAF11L2,
USP36, ATPAF2, ANKRD2, BASP1, YARS1, TAF11L8, GARIN3, RADX, N4BP1, POMP, CHFR, FIBP, AFF1, PARN, SCARNA17, SEL1L2, HIPK3, RFXAP, ZIC2, HP1BP3, ZC3H11B, LINC02218, LYRM4, PRPF40B, POLR2J2,
SON, POLR2M, F8A1, FAM76B, MSANTD1, GPATCH2, ING1, PNISR, MIR1843, HSPB6, GLIS2, USPL1, TAF11L4, ESX1, MBD3L5, TCIM, MSX2, LHPP, SCRT1, SINHCAF, MAGEA2, SUGT1, CRY2, TRIM16, PEX2,
MBD3L2B, AMER1, TCF15, NFKBIZ, STAP1, NFATC4, ZNF106, MKNK2, BNC2, TP53INP2, CYGB, SIRAL1, GFI1, BRD1, TAF11L14, FBXL4, AIRE, HDAC6, API5, HSPB7, SAP130, YLPM1, USH1G, TAF11L12, TPP2,
MLIP, SCARNA5, H1-4, MRTFB, ZNF446, TELO2, ILRUN, GCNT1, ZNHIT1, DAZAP2, CDYL, LRCH4, ELOF1, TAF5L, CALCOCO2, TAF11L6, ZNF821, FBLL1, ZBTB16, MBD3L4, HHEX, RCOR2, SPAG5, CFDP1, C12orf57,
HABP4, TENM2, SNHG10, HSPB3, SLC5A8, CIRSR, SPN, STK17A, AFF2, ELF4, RNF6, NEAT1, RBM4B, WHR1, TOE1, RSBN1L, PLCB1, ZC3H11C, DYDC1, ARL6IP4, TAF11L9, UNC45A, AMER3, FRG1, ATXN7L3,
TRIM69, TAF7L, S100PBP, SNHG22, CDK11A, ADAMTS4, MYZAP, TMEM179B, TUFT1, INPPL1, HSF4, RSRC1, TAF11L7, BMP2K, TENM1, TCP11L2, PASD1, APBB3, FEV, FAM107A, SRP54, CIART, GRK5, NUGGC

Identifier: GO:0005654
Parent terms: is a cellular anatomical structure; part of nuclear lumen
Child terms with annotated genes: histone deacetylase complex (90); nuclear pre-replicative complex (2); transcription elongation factor complex (52); nuclear body (799); DNA replication preinitiation complex (13); histone methyltransferase complex (74); nuclear DNA-directed RNA polymerase complex (93)
